AP4E1
Homo sapiens, miEAA, miRTarBase mature

microRNAs (10):
- hsa-miR-148b-3p
- hsa-miR-215-3p
- hsa-miR-331-5p
- hsa-miR-3936
- hsa-miR-4649-5p
- hsa-miR-6509-5p
- hsa-miR-6729-5p
- hsa-miR-6773-3p
- hsa-miR-759
- hsa-miR-922
